Organism: Homo sapiens
Source: Enrichr library lncHUB lncRNA Co-Expression
Set type: genes whose expression correlates most with the named gene across public RNA-seq samples
Resource: https://amp.pharm.mssm.edu/lnchub/

Genes (100):
AARS2, ABCC10, AEN, ARHGAP11A, BARD1, BEND3, BUB1, BUB1B, CCNB2, CCNF, CDC25A, CDC7, CDCA3, CENPA, CENPF, CENPH, CLSPN, DBF4, DBF4B, DHX33, DLGAP5, DNA2, DSCC1, DTL, ERCC6L,
ESCO2, ESPL1, EXO1, FAM222B, FANCD2, FANCD2OS, FGD1, GATAD2A, GTSE1, HASPIN, HELLS, HJURP, HSP90AB1, IQGAP3, KIF11, KIF14, KIF15, KIFC1, KLHL18, KNL1, KNTC1, KPNA2, MCM10, MCM3, MIS18A,
MND1, MSH2, MYBL2, NCAPG, NR6A1, OIP5, ORC6, PBK, PIF1, PLK4, POLE2, POLH, POLR1C, POLR2D, PPP2R5D, PTBP1, RACGAP1, RAD51, RAD54L, RCC2, RFWD3, SASS6, SGO1, SKA1, SKA3,
SNRPC, SPC25, STIL, TAF5, TDP1, TICRR, TIMELESS, TONSL, TRAIP, TROAP, TTK, TUBB, UBAP2, UBE2T, WDHD1, WDR62, XPO5, XRCC2, ZBTB39, ZNF318, ZNF490, ZNF492, ZNF670-ZNF695, ZNF695, ZWILCH

Gene list: POLH-AS1
